Organism: Homo sapiens
Source: Harmonizome dataset GeneRIF Biological Term Annotations
Set type: biological term
Association: gene-biological term associations from literature-supported statements describing functions of genes
Measurement: association by literature curation

Genes (7):
ARF1, ARFGAP1, COPG1, COPZ1, COPZ2, DRD3, PLIN3

Set: coatomer
